cyp2a6
Homo sapiens, Harmonizome dataset GAD Gene-Disease Associations

cytochrome P450, family 2, subfamily A, polypeptide 6. This gene, CYP2A6, encodes a member of the cytochrome P450 superfamily of enzymes. The cytochrome P450 proteins are monooxygenases which catalyze many reactions involved in drug metabolism and synthesis of cholesterol, steroids and other lipids. This protein localizes to the endoplasmic reticulum and its expression is induced by phenobarbital. The enzyme is known to hydroxylate coumarin, and also metabolizes nicotine, aflatoxin B1, nitrosamines, and some pharmaceuticals. Individuals with certain allelic variants are said to have a poor metabolizer phenotype, meaning they do not efficiently metabolize coumarin or nicotine. This gene is part of a large cluster of cytochrome P450 genes from the CYP2A, CYP2B and CYP2F subfamilies on chromosome 19q. The gene was formerly referred to as CYP2A3; however, it has been renamed CYP2A6. [provided by RefSeq, Jul 2008] (NCBI Entrez Gene Database, 1548)

Set type: disease
Association: gene-disease associations curated from genetic association studies
Measurement: genetic association by data aggregation from genome-wide association and other genetic association studies

Genes (2):
CYP2A6 CYP2A7
